# tRNA (5-carboxymethoxyuridine(34)-5-O)-methyltransferase activity

Organism: Pseudomonas aeruginosa PAO1
Source: Gene Ontology annotations
Aspect: molecular function
Evidence codes: IEA electronic annotation

Catalysis of the reaction: 5-carboxymethoxyuridine34 in tRNA + S-adenosyl-L-methionine = 5-methoxycarbonylmethoxyuridine34 in tRNA + S-adenosyl-L-homocysteine. The methylation occurs on the modified base.

Genes annotated directly (1):
- PA4790 (hypothetical protein): enables, IEA

Identifier: GO:0097697
Parent terms: is a tRNA (uridine) methyltransferase activity
